Organism: Homo sapiens
Source: Harmonizome dataset GO Biological Process Annotations 2025
Set type: biological process
Association: gene-biological process associations from curated gene annotations
Measurement: association by literature curation

Genes (8):
- FOXO1 (forkhead box O1)
- CDK2 (cyclin dependent kinase 2)
- MMP3 (matrix metallopeptidase 3)
- KCNC2 (potassium voltage-gated channel subfamily C member 2)
- MINDY4 (MINDY lysine 48 deubiquitinase 4)
- MTR (5-methyltetrahydrofolate-homocysteine methyltransferase)
- DPEP1 (dipeptidase 1)
- GUCY1B1 (guanylate cyclase 1 soluble subunit beta 1)

Gene set: cellular response to reactive nitrogen species
Any process that results in a change in state or activity of a cell (in terms of movement, secretion, enzyme production, gene expression, etc.) as a result of a reactive nitrogen species stimulus. (Gene Ontology, GO_1902170)
Link: http://amigo.geneontology.org/amigo/term/GO:1902170
